Organism: Homo sapiens
Source: Enrichr library Rare Diseases AutoRIF ARCHS4 Predictions
Set type: genes associated with a disease
Resource: https://amp.pharm.mssm.edu/geneshot/

Genes (200):
PILRA, KHNYN, GCN1, ANXA11, NOP9, SIRPA, CARM1, TMBIM1, TEP1, MYO9B, CLCN7, SLC39A14, TAOK2, ACSL1, EHD1, GNAI2, ZNF710, SERPINF2, PLEKHM2, RAPGEF1, N4BP1, CHMP4B, ASGR2, PCK2, LILRB4,
TJP2, FBRS, PSAP, RAB35, RXRA, NPL, SDF4, VASP, TNIP1, TLN1, TPCN1, ILRUN, SLC4A2, TBC1D2B, MED25, ZDHHC5, ATF5, SLC39A7, NFKB2, MCM3AP, GATAD2A, ARAP1, HTT, RELB, ANAPC2,
LILRB2, TGOLN2, MAN2B1, PAH, MST1, DCAF15, TMEM259, UNC93B1, ATXN2L, MOV10, SLC15A3, UPF1, DNM2, EMILIN2, ZNF865, RNF19B, SMG5, FGB, TFE3, SIGLEC1, HCK, CMTR1, MINK1, IL13RA1, INPPL1,
H6PD, FURIN, CLASRP, IFNGR2, ARHGEF2, OGFR, TCIRG1, GANAB, ZSWIM8, CSNK1G2, ELF4, SERPINA1, ADAR, GRN, SRCAP, PIM3, TYMP, SBNO2, GAK, XAB2, SLC6A6, CCDC71, SNX9, TMEM63B, NADK,
GAA, C1QC, SLC12A4, CFB, AMDHD2, CABIN1, STK40, ZC3H12A, CTSB, LAMP1, F2, NUCB1, ARHGAP31, BCL3, SRRM2, GRINA, CTDSP1, ZNF592, APOC1, TOM1, AMPD3, TMEM127, ISY1-RAB43, ABCC1, BAG6,
UBR4, ALDH4A1, TNFRSF1B, WDR81, C4A, DOT1L, WDTC1, CD68, STAT6, ABCD1, FCGRT, AP5B1, PI4K2B, HIRA, USP19, PIK3R5, MOGS, SPHK1, MAPKAPK2, BAZ2A, CTSZ, CEBPB, PLEKHO2, DIDO1, PICALM,
DHX38, PHRF1, EHBP1L1, ACIN1, TRIP12, TRAPPC10, CD163, CREG1, FLVCR2, RIPK1, SRC, PLXND1, DHX58, GPR84, PNPLA6, PPP6R1, MAT1A, HELZ2, RRBP1, SLCO2B1, SUPT6H, ELL, PACSIN2, CNOT1, TRRAP,
PRRC2A, TICAM1, TRIM25, MGAT1, ARHGEF11, DENND4B, TNFAIP2, OSCAR, PFKFB3, DENND5A, ICAM1, IGF2R, CYP27A1, GRAMD1A, RAB5C, ZFYVE26, RPTOR, PBX2, PTPN1, SEPTIN9, SLC38A10, NINJ1, CERS2, POR, REXO1

Set: Jensen syndrome
